Organism: Drosophila melanogaster
Source: Gene Ontology annotations
Aspect: cellular component
Evidence codes: IDA direct assay; IMP mutant phenotype

Genes annotated directly (13):
- Atg8a (Autophagy-related 8a): located in, IDA PMID:20713604; IDA PMID:25648148
- CtsL1 (Cathepsin L1): is active in, IMP PMID:33112206
- mio (missing oocyte): located in, IDA PMID:25512509
- Nprl2 (Nitrogen permease regulator-like 2): located in, IDA PMID:24786828
- Nprl3 (Nitrogen permease regulator-like 3): located in, IDA PMID:24786828
- Nup44A (Nucleoporin at 44A): located in, IDA PMID:25512509
- Rab18 (Rab18): located in, IDA PMID:32248620
- Rab3-GAP (Rab3 GTPase activating protein): located in, IDA PMID:32248620
- Synj (Synaptojanin): located in, IDA PMID:28331029
- TER94 (Transitional endoplasmic reticulum 94): located in, IDA PMID:26167652
- Vamp7 (Vesicle-associated membrane protein 7): located in, IDA PMID:25648148
- Wdr24 (WD repeat domain 24): located in, IDA PMID:27166823
- zda (zonda): located in, IDA PMID:28904211

Further genes annotated to more specific terms (3):
- Rab7 (Rab7)
- Rab2 (Rab2)
- Rab39 (Rab39)

GO term: autolysosome
A type of secondary lysosome in which a primary lysosome has fused with the outer membrane of an autophagosome or amphisome. It is involved in the second step of autophagy in which it degrades contents with acidic lysosomal hydrolases.
Identifier: GO:0044754
Synonyms: AVd; degrading autophagic vacuole
Parent terms: is a secondary lysosome
Child terms with annotated genes: autolysosome membrane (4)
